GO term: tRNA-dihydrouridine20a synthase activity
Species: Mus musculus
Database: Gene Ontology annotations
Description: Catalysis of the reaction: a 5,6-dihydrouracil20a in tRNA + NAD(P) = H+ + a uracil20a in tRNA + NAD(P)H.
Identifier: GO:0102266
Parent terms: is a tRNA dihydrouridine synthase activity
Aspect: molecular function
Evidence codes: IEA electronic annotation; ISS sequence or structural similarity

Genes annotated directly (1):
- Dus4l (dihydrouridine synthase 4 like): enables, IEA; ISS
